FRY-AS1
Homo sapiens, Enrichr library lncHUB lncRNA Co-Expression

Set type: genes whose expression correlates most with the named gene across public RNA-seq samples
Resource: https://amp.pharm.mssm.edu/lnchub/

Genes (100):
ATG16L2, PCNX1, MADD, BTBD18, TSPAN32, CLEC12A, SPDYE16, GPR135, NPIPB6, ZNF221, ANKRD36, AGO4, LRRC37A, RGS18, ZNF81, SPN, ZNF333, NPIPB2, HERC1, DNAH1, NFE2, WDFY2, RAB44, BIN2, PIKFYVE,
SPDYE21, SPDYE2, LRRC37A2, DMXL2, SPDYE6, NKTR, CCDC200, FRY, SUGP2, KMT2A, ARL17A, RASGRP4, ARHGEF6, CD33, RNASE2, ZNF660, P2RX1, SPDYE1, NCOR1, DNHD1, ZEB2, ARL17B, DOCK2, AGO3, CSF3R,
LINGO3, ANKRD36B, KANSL1, PGBD4, PRAM1, S100Z, KMT2D, CNTRL, GPR21, KRABD2, ZNF609, KMT2C, SPDYE2B, ZNF169, ZNF445, HECTD4, HMBOX1, TEX52, GAB3, PRKCB, MACF1, ARRDC5, EBLN2, SPDYE5, MYO1F,
CARF, TSSK4, CD160, TTBK2, NPIPB9, TET2, LRRC37B, CR1, ZNF852, NUTM2G, SIRPB2, ASB14, GPATCH2L, TNRC6B, CBL, ATP8B4, RSKR, DENND4A, CCDC88A, BAZ2B, ANKRD44, SEC31B, NAIP, NPIPB8, C11orf21
